ARPIN (Homo sapiens): relations recorded in curated interaction databases

ARPIN interacts with ACTC1 (BioGRID) [PMID 30890647]; ACTR3 (BioGRID) [PMID 34079125]; AP4M1 (IntAct/BioGRID) [PMID 26496610]; ARPC2 (IntAct/DIP) [PMID 24132237]; CDH1 (BioGRID) [PMID 25468996]; DDIT4L (IntAct/BioGRID) [PMID 32296183]; DNAAF9 (BioGRID) [PMID 35831314]; FCGR2A (BioGRID) [PMID 26186194]; FEM1A (BioGRID) [PMID 33961781]; FSD1 (IntAct/BioGRID) [PMID 26186194, 28514442, 33961781]; HSPA1A (BioGRID) [PMID 32687490]; HSPA1B (BioGRID) [PMID 32687490]; HSPA7 (BioGRID) [PMID 32687490]; HSPA8 (BioGRID) [PMID 32687490]; KBTBD4 (BioGRID) [PMID 33417871]; LMNA (BioGRID) [PMID 22412018]; NIF3L1 (IntAct/BioGRID) [PMID 25416956]; PPA2 (IntAct/BioGRID) [PMID 26186194, 28514442, 33961781]; RDH12 (IntAct/BioGRID) [PMID 26186194, 28514442, 33961781]; SOX2 (BioGRID) [PMID 26186194]; TNKS2 (IntAct/DIP) [PMID 26774128]; TRIM25 (BioGRID) [PMID 29117863]; TRIM27 (IntAct/BioGRID) [PMID 25416956]; UBQLN2 (BioGRID) [PMID 33277362]; XPO1 (BioGRID) [PMID 26673895].